Organism: Schizosaccharomyces pombe
Source: Gene Ontology annotations
Aspect: biological process
Evidence codes: IBA biological aspect of ancestor

Genes annotated directly (1):
- rim2 (mitochondrial pyrimidine nucleotide transporter): involved in, IBA

GO term: pyrimidine nucleotide import into mitochondrion
The process in which a pyrimidine nucleotide is transported across the mitochondrial inner membrane, into the mitochondrial matrix.
Identifier: GO:1990519
Synonyms: mitochondrial pyrimidine nucleotide import
Parent terms: is a pyrimidine nucleotide transport; is a pyrimidine-containing compound transmembrane transport; is a nucleotide transmembrane transport
